Relations of Homo sapiens SERPINA9 in curated interaction databases, through Pathway Commons

SERPINA9 interacts with AGPAT1 (BioGRID) [PMID 33961781]; FBXO2 (BioGRID) [PMID 33961781]; GABPA (BioGRID) [PMID 33961781]; NRSN1 (BioGRID) [PMID 33961781]; PINK1 (BioGRID) [PMID 33961781]; RNF115 (BioGRID) [PMID 33961781]; RNF123 (BioGRID) [PMID 29676528]; SARAF (BioGRID) [PMID 33961781]; TP53 (BioGRID) [PMID 32807901].